Organism: Homo sapiens
Source: GeneSigDB
Tissue: Lung
Study organism: Human
Platform: affy_U133A
Source paper: PMID 16103063, Table11

Genes (26):
CGB3, HAS2, THBS1, NR4A3, GEM, GADD45B, AREG, ID2, GPR183, KRT34, PIGA, PTN, RYR2, CXCL2, NR4A2, CACNB2, MMP10, MAFF, AC073072.5, KLF4, CTH, PCK1, GPR161, RP5-955M13.3, CARD14,
KRT17

Signature: Lung_Coxon05_31genes
Table 1. Differentially expressed transcripts in Mect1-Maml2 expressor clones compared with nonexpressor cell clones with >3-fold activation ranked by P value
